Organism: Escherichia coli K-12
Source: Gene Ontology annotations
Aspect: molecular function
Evidence codes: IBA biological aspect of ancestor; IDA direct assay; IEA electronic annotation

Genes annotated directly (1):
- hisA (1-(5-phosphoribosyl)-5-): enables, IDA PMID:12356303; IEA; IBA

GO term: 1-(5-phosphoribosyl)-5-[(5-phosphoribosylamino)methylideneamino]imidazole-4-carboxamide isomerase activity
Catalysis of the reaction: 1-(5-phosphoribosyl)-5-[(5-phosphoribosylamino)methylideneamino]imidazole-4-carboxamide = 5-[(5-phospho-1-deoxy-D-ribulos-1-ylimino)methylamino]-1-(5-phospho-D-ribosyl)imidazole-4-carboxamide.
Identifier: GO:0003949
Parent terms: is a intramolecular oxidoreductase activity, interconverting aldoses and ketoses
